Organism: Mus musculus
Source: Gene Ontology annotations
Aspect: molecular function
Evidence codes: IDA direct assay

Genes annotated directly (1):
- Slc5a4b (solute carrier family 5 (neutral amino acid transporters, system A), member 4b): enables, IDA PMID:20392930; IDA PMID:22301059

GO term: low-affinity D-glucose:sodium symporter activity
Enables the transfer of a solute or solutes from one side of a membrane to the other according to the reaction: D-glucose(out) + Na+(out) = D-glucose(in) + Na+(in). In low-affinity transport the transporter is able to bind the solute only if it is present at very high concentrations.
Identifier: GO:0005362
Synonyms: low-affinity glucose:sodium symporter activity
Parent terms: is a D-glucose:sodium symporter activity
